Organism: Schizosaccharomyces pombe
Source: PomBase single-locus phenotype annotations

Genes whose perturbation gives this phenotype (1):
- atg7 (activating enzyme Atg7p): atg7delta (deletion, Western blot assay) PMID:40395999

Phenotype: normal protein level during cellular response to sulfur starvation
A cell phenotype in which the amount of protein measured in a cell that is subject to sulfur starvation is normal (i.e. indistinguishable from wild type). Total protein or a specific protein may be affected.
Identifier: FYPO:0008429
Parent terms: is a normal protein level
